Organism: Bos taurus
Source: Gene Ontology annotations
Aspect: molecular function
Evidence codes: EXP inferred from experiment; IBA biological aspect of ancestor; IDA direct assay; IEA electronic annotation; ISS sequence or structural similarity; TAS traceable author statement

Genes annotated directly (13):
- MT-ND1: enables, EXP PMID:3141400; IEA
- ND2: enables, IEA; ISS; IBA
- ND3: enables, IEA; ISS; IBA
- ND5: contributes to, IEA | enables, IEA
- NDUFA13: enables, IDA PMID:11522775
- NDUFAB1: enables, TAS PMID:1907568
- NDUFS1: contributes to, ISS; IBA; IEA | enables, IEA; ISS
- NDUFS2: contributes to, IBA | enables, IEA; ISS
- NDUFS3: enables, IEA; ISS | contributes to, ISS
- NDUFS4: enables, ISS; IEA
- NDUFS7: enables, IEA; ISS; IBA
- NDUFV1: enables, IDA PMID:27509854; IEA
- NDUFV2: enables, IDA PMID:27509854; IEA

Genes annotated directly: enables, IEA (4):
A0AAA9SEY3, ND1, NDUFA10, NDUFB7

Genes annotated directly: enables, IEA; ISS (5):
MT-ND5 ND4L NDUFS8 ND4 ND6

GO term: NADH dehydrogenase (ubiquinone) activity
Catalysis of the reaction: NADH + ubiquinone + 5 H+(in) = NAD+ + ubiquinol + 4 H+(out).
Identifier: GO:0008137
Synonyms: ubiquinone reductase activity
Parent terms: is a NADH dehydrogenase activity; is a electron transfer activity; is a proton transmembrane transporter activity; is a oxidoreduction-driven active transmembrane transporter activity; is a oxidoreductase activity, acting on NAD(P)H, quinone or similar compound as acceptor; is a active monoatomic ion transmembrane transporter activity
